KIAA0040
Homo sapiens, miEAA, miRTarBase mature

microRNAs (20):
hsa-miR-101-5p, hsa-miR-1253, hsa-miR-134-5p, hsa-miR-140-3p, hsa-miR-3118, hsa-miR-3136-5p, hsa-miR-3174, hsa-miR-3190-3p, hsa-miR-4251, hsa-miR-4439, hsa-miR-4513, hsa-miR-4709-5p, hsa-miR-489-3p, hsa-miR-6770-5p, hsa-miR-6776-3p, hsa-miR-6833-5p, hsa-miR-6855-3p, hsa-miR-6857-3p, hsa-miR-7114-5p, hsa-miR-7974
